GO term: [2Fe-2S] cluster assembly
Species: Bos taurus
Database: Gene Ontology annotations
Description: The incorporation of two iron atoms and two sulfur atoms into an iron-sulfur cluster.
Identifier: GO:0044571
Synonyms: 2Fe-2S cluster assembly
Parent terms: is a iron-sulfur cluster assembly
Aspect: biological process
Evidence codes: IBA biological aspect of ancestor; IEA electronic annotation; ISS sequence or structural similarity

Genes annotated directly (6):
- FDX2 (ferredoxin 2): involved in, IEA; ISS
- FXN (frataxin): involved in, ISS
- HSCB (HscB mitochondrial iron-sulfur cluster cochaperone): involved in, IEA; IBA
- LYRM4 (LYR motif containing 4): involved in, ISS; IEA
- NDUFAB1 (NADH:ubiquinone oxidoreductase subunit AB1): involved in, IEA; ISS
- NFS1 (NFS1 cysteine desulfurase): involved in, IEA
